Disease: arthropathy
Species: Caenorhabditis elegans
Database: Alliance of Genome Resources disease annotations
Description: A bone disease that is located in the joint.
Identifier: DOID:381
Synonyms: arthropathies; arthroses; Arthrosis; Infectious arthropathy; Joint Disease; joint diseases
Parent terms: is a bone disease; is a bone inflammation disease
Child terms with annotated genes: Weill-Marchesani syndrome 2 (1); arthrogryposis multiplex congenita (57); hereditary arterial and articular multiple calcification syndrome (12); spondyloarthropathy (17); primary hypertrophic osteoarthropathy (1); ankylosis (10); arthritis (289); Joint Instability (8); Crystal Arthropathies (13); Contracture (31); nail-patella syndrome (2)
Further genes annotated only to more specific terms: 370
Evidence codes: IEA electronic annotation

Associated genes (10):
- grk-1 (G protein-coupled receptor kinase 1): implicated via orthology, IEA based on GRK5 (Hsa)
- lgg-2 (Protein lgg;Protein lgg-2): marker via orthology, IEA based on Map1lc3a (Rno)
- gst-23 (Glutathione S-transferase): implicated via orthology, IEA based on GSTM1 (Hsa)
- mtrr-1 (Methionine synthase reductase): implicated via orthology, IEA based on MTRR (Hsa)
- bec-1 (Beclin homolog): marker via orthology, IEA based on Becn1 (Rno)
- gck-2 (Mitogen-activated protein kinase kinase kinase kinase): marker via orthology, IEA based on Map4k3 (Rno)
- gst-10 (Glutathione S-transferase P 10;glutathione transferase): implicated via orthology, IEA based on GSTM1 (Hsa)
- let-363 (Target of rapamycin homolog): implicated via orthology, IEA based on Mtor (Rno)
- gon-1 (A disintegrin and metalloproteinase with thrombospondin motifs gon-1;Peptidase M12B domain-containing protein): marker via orthology, IEA based on ADAMTS5 (Hsa)
- hif-1 (Hypoxia-inducible factor 1;PAS domain-containing protein): marker via orthology, IEA based on Hif1a (Rno)
